Organism: Homo sapiens
Source: miEAA, NPInter mature

microRNAs (1):
hsa-miR-106a-3p

microRNA set: RP11-298E9.3
